Organism: Homo sapiens
Source: Probes & Drugs

Targets (5):
- RARB (retinoic acid receptor beta): biochemical pActivity 7.44
- RARG (retinoic acid receptor gamma): biochemical pActivity 7.15
- RXRA (retinoid X receptor alpha): biochemical pActivity 7.71
- RXRB (retinoid X receptor beta): biochemical pActivity 7.64
- RXRG (retinoid X receptor gamma): biochemical pActivity 7.48

Compound: Indralin
